Organism: Homo sapiens
Source: Gene Ontology annotations
Aspect: molecular function
Evidence codes: IBA biological aspect of ancestor; IEA electronic annotation

Genes annotated directly (1):
- FCGR1A: enables, IBA; IEA

Genes annotated directly: enables, IBA (6):
FCGR1BP, FCGR2A, FCGR2B, FCGR2C, FCGR3A, FCGR3B

GO term: IgG receptor activity
Combining with an immunoglobulin of an IgG isotype via the Fc region, and transmitting the signal from one side of the membrane to the other to initiate a change in cell activity.
Identifier: GO:0019770
Parent terms: is a immunoglobulin receptor activity
Child terms with annotated genes: high-affinity IgG receptor activity (1); low-affinity IgG receptor activity (2)
